# CAA codon-amino acid adaptor activity

Organism: Candida parapsilosis CDC317
Source: Gene Ontology annotations
Aspect: molecular function
Evidence codes: ISM sequence model

A triplet codon-amino acid adaptor activity that recognizes a CAA codon.

Genes annotated directly (4):
- tQ(UUG)2: enables, ISM PMID:9023104
- tQ(UUG)4mt: enables, ISM PMID:9023104
- tQ(UUG)3: enables, ISM PMID:9023104
- tQ(UUG)1: enables, ISM PMID:9023104

Identifier: GO:0033427
Parent terms: is a triplet codon-amino acid adaptor activity
